Organism: Xenopus laevis
Source: Gene Ontology annotations
Aspect: molecular function
Evidence codes: IEA electronic annotation

Genes annotated directly (2):
- vegfc.L: enables, IEA
- vegfc.S: enables, IEA

GO term: vascular endothelial growth factor receptor 3 binding
Binding to a vascular endothelial growth factor receptor 3.
Identifier: GO:0043185
Synonyms: fms-like-tyrosine kinase (Flt)-4 binding; VEGF receptor 3 binding; VEGFR 3 binding
Parent terms: is a vascular endothelial growth factor receptor binding
